microRNA set: EIF2B1
Species: Homo sapiens
Database: miEAA, miRTarBase mature

microRNAs (15):
hsa-miR-30b-5p, hsa-miR-30a-5p, hsa-miR-190a-3p, hsa-miR-493-5p, hsa-miR-99b-3p, hsa-miR-5011-5p, hsa-miR-5580-3p, hsa-miR-1277-5p, hsa-miR-6796-3p, hsa-miR-218-5p, hsa-miR-99a-3p, hsa-miR-656-3p, hsa-miR-26b-5p, hsa-miR-410-3p, hsa-miR-1228-3p
